Relations of Homo sapiens PDE6H in MSigDB transcription factor motif sets, through Pathway Commons

PDE6H has its expression controlled by FOXA1; JUN; RUNX1.